microRNA set: GO0008038 neuron recognition
Species: Homo sapiens
Database: miEAA, miRWalk GO mature

microRNAs (7):
- hsa-miR-30a-5p
- hsa-miR-99b-5p
- hsa-miR-124-3p
- hsa-miR-218-5p
- hsa-miR-210-3p
- hsa-miR-22-3p
- hsa-miR-1-3p
